Gene set: MP_ABNORMAL_VERTEBRAL_BODY_MORPHOLOGY
Species: Mus musculus
Database: MSigDB 2026.2.Mm, Mammalian Phenotype Ontology
Description: any structural anomaly of the main cylindrical portion of the vertebra ventral to the vertebral canal
Exact source: MP:0000141

Members (67):
4933434E20Rik, Acan, Acp2, Arhgap1, B9d2, Bmp7, Bmper, Brd2, Cacna2d2, Cep57, Cert1, Chrd, Chtop, Clec3b, Col1a1, Col2a1, Eif2ak3, Enpp1, Etl4, Fgfr3, Foxc1, Foxc2, Fzd9, Gas1, Gas2l2,
Gli2, Gulo, Hapln1, Hes7, Hgs, Hspg2, Idh2, Lasp1, Lfng, Loxl3, Mdfi, Mir140, Morc2a, Mycn, Nfix, Nkx3-2, Notch2, Noto, Npr3, Nrarp, Pax1, Plxnd1, Psen1, Psph, Pth,
Pthlh, Ror2, Rpgrip1l, Sh3pxd2a, Slc35d1, Smg9, Sp3, Spry2, Ssbp3, T, Tbx1, Tbx6, Thra, Tmem53, Traf4, Uncx, Vangl2
